GO term: receptor-mediated endocytosis
Species: Homo sapiens
Database: Gene Ontology annotations
Description: An endocytosis process in which cell surface receptors ensure specificity of transport. A specific receptor on the cell surface binds tightly to the extracellular macromolecule (the ligand) that it recognizes; the plasma-membrane region containing the receptor-ligand complex then undergoes endocytosis, forming a transport vesicle containing the receptor-ligand complex and excluding most other plasma-membrane proteins. Receptor-mediated endocytosis generally occurs via clathrin-coated pits and vesicles.
Identifier: GO:0006898
Synonyms: receptor mediated endocytosis
Parent terms: is a endocytosis; is a vesicle-mediated transport
Child terms with annotated genes: receptor-mediated endocytosis of virus by host cell (11); receptor internalization (63); clathrin-dependent endocytosis (42); receptor-mediated endocytosis involved in cholesterol transport (2); endocytic iron import into cell (2); Fc receptor-mediated immune complex endocytosis (3)
Aspect: biological process
Evidence codes: IBA biological aspect of ancestor; IDA direct assay; IEA electronic annotation; IGI genetic interaction; IMP mutant phenotype; ISS sequence or structural similarity; NAS non-traceable author statement; TAS traceable author statement

Genes annotated directly (67):
- ADRB2 (adrenoceptor beta 2): involved in, IDA PMID:15123695
- AMN (amnion associated transmembrane protein): involved in, IDA (part of cobalamin transport) PMID:14576052; IMP PMID:20088845; IBA
- AP1S1 (adaptor related protein complex 1 subunit sigma 1): involved in, TAS PMID:9733768
- APOE (apolipoprotein E): involved in, IDA PMID:1917954; TAS (has input lipoprotein particle) PMID:22138302
- ARHGAP27 (Rho GTPase activating protein 27): involved in, ISS
- ASGR1 (asialoglycoprotein receptor 1): involved in, IDA PMID:29069408; TAS PMID:8439566
- CCDC158 (coiled-coil domain containing 158): involved in, IMP (occurs in epithelial cell of proximal tubule) PMID:39319391
- CD14 (CD14 molecule): involved in, IEA
- CD36 (CD36 molecule (CD36 blood group)): involved in, IMP (has input ComplexPortal:CPX-1134; occurs in microglial cell; part of amyloid-beta clearance by cellular catabolic process; has input ComplexPortal:CPX-1070; occurs in microglial cell) PMID:18941241; IBA
- CLEC9A (C-type lectin domain containing 9A): involved in, IDA PMID:18408006; IDA PMID:18497879; IEA; IBA
- CLN3 (CLN3 lysosomal/endosomal transmembrane protein, battenin): involved in, IMP PMID:15471887; IBA
- CLTC (clathrin heavy chain): involved in, IMP PMID:15858577; IBA; IEA
- CLTCL1 (clathrin heavy chain like 1): involved in, IDA PMID:19509056; TAS PMID:8844170; IBA; IEA
- CTTN (cortactin): involved in, ISS; IEA
- CUBN (cubilin): involved in, NAS PMID:11994745
- CXCL16 (C-X-C motif chemokine ligand 16): involved in, NAS PMID:11060282; IEA
- DMBT1 (deleted in malignant brain tumors 1): involved in, IDA PMID:19189310
- DNM1 (dynamin 1): involved in, IMP PMID:10074457; IMP PMID:10521508; IDA PMID:8101525; IEA
- DNM2 (dynamin 2): involved in, IDA PMID:15731758; IDA PMID:19623537; IDA PMID:36445308; ISS
- FCGR2B (Fc gamma receptor IIb): involved in, IDA PMID:2142460
- FOLR1 (folate receptor alpha): involved in, TAS PMID:9545095
- FPR2 (formyl peptide receptor 2): involved in, ISS (occurs in microglial cell; has input UniProtKB:P08592-PRO_0000000163; occurs in astrocyte; has input UniProtKB:P08592-PRO_0000000163)
- GAK (cyclin G associated kinase): involved in, IMP PMID:16155256
- HFE (homeostatic iron regulator): involved in, IDA (has input TF; part of transferrin transport) PMID:9465039
- HIP1R (huntingtin interacting protein 1 related): involved in, IMP PMID:11889126; IEA
- HMMR (hyaluronan mediated motility receptor): involved in, IEA
- HSPG2 (heparan sulfate proteoglycan 2): involved in, ISS (has input APP; occurs in hypothalamus; occurs in neuron); ISS (has input APP; occurs in hypothalamus; occurs in neuron; has input APP; occurs in hypothalamus); ISS (has input LRPAP1)
- INSR (insulin receptor): involved in, ISS (has target end location cerebral cortex neuron; part of amyloid-beta clearance; has target start location extracellular region; has input ComplexPortal:CPX-1134; has target end location hippocampal neuron) PMID:19406747
- ITGAM (integrin subunit alpha M): involved in, ISS (has input amyloid-beta complex; has input APP; occurs in microglial cell; part of amyloid-beta clearance; has input amyloid-beta complex); ISS (has input amyloid-beta complex; occurs in microglial cell; part of amyloid-beta clearance)
- ITGB2 (integrin subunit beta 2): involved in, ISS (has input amyloid-beta complex; has input APP; occurs in microglial cell; part of amyloid-beta clearance; has input amyloid-beta complex)
- LDLR (low density lipoprotein receptor): involved in, TAS (has input MME; causally upstream of transcytosis) PMID:24825898; ISS (has input APOE; occurs in cerebral cortex; has input APOE; occurs in hippocampal formation); ISS (occurs in astrocyte; has input APP; positively regulates lysosomal protein catabolic process; part of amyloid-beta clearance by cellular catabolic process; occurs in astrocyte); IEA
- LDLRAP1 (low density lipoprotein receptor adaptor protein 1): involved in, IDA PMID:14528014
- LMBR1L (limb development membrane protein 1 like): involved in, IMP (has input LCN1) PMID:12591932; IBA
- LRP1 (LDL receptor related protein 1): involved in, IMP (has input APP; occurs in smooth muscle cell of the brain vasculature; part of amyloid-beta clearance by cellular catabolic process; has input APP; occurs in smooth muscle cell of the brain vasculature) PMID:23152628; IMP (has input APP; occurs in neuron; part of amyloid-beta clearance by cellular catabolic process) PMID:24305823; IMP (has input APP; occurs in brain endothelium; occurs in basolateral plasma membrane; part of amyloid-beta clearance by transcytosis) PMID:26005850; IMP (occurs in vascular associated smooth muscle cell) PMID:26781079; 5 more
- LRP1B (LDL receptor related protein 1B): involved in, TAS PMID:10766186; IEA
- LRP2 (LDL receptor related protein 2): involved in, IDA PMID:23825075; TAS PMID:7768901; ISS; IBA; 2 more
- LRP3 (LDL receptor related protein 3): involved in, TAS PMID:9693042
- LYVE1 (lymphatic vessel endothelial hyaluronan receptor 1): involved in, IMP PMID:32736525; IEA
- MARCO (macrophage receptor with collagenous structure): involved in, ISS (occurs in astrocyte; occurs in brain; has input APP; part of amyloid-beta clearance); IEA
- MICALL1 (MICAL like 1): involved in, IMP PMID:21795389
- MRC1 (mannose receptor C-type 1): involved in, IDA PMID:20035344; IBA
- MSR1 (macrophage scavenger receptor 1): involved in, NAS PMID:2251254; TAS PMID:2251254; IEA; ISS (has input amyloid-beta complex; occurs in microglial cell; part of amyloid-beta clearance; has input ComplexPortal:CPX-1134)
- NLGN3 (neuroligin 3): involved in, ISS
- PDLIM7 (PDZ and LIM domain 7): involved in, TAS PMID:7929196
- PI4KB (phosphatidylinositol 4-kinase beta): involved in, TAS PMID:9584208
- PICALM (phosphatidylinositol binding clathrin assembly protein): involved in, IDA PMID:10436022
- PLA2R1 (phospholipase A2 receptor 1): involved in, IDA PMID:7721806; IBA; IEA
- PLXNB2 (plexin B2): involved in, IDA PMID:29100074
- PPT1 (palmitoyl-protein thioesterase 1): acts upstream of or within, IMP PMID:16542649
- RAB15 (RAB15, member RAS oncogene family): involved in, IDA PMID:10837464
- RAB9A (RAB9A, member RAS oncogene family): involved in, IDA PMID:8164745
- RAB9B (RAB9B, member RAS oncogene family): involved in, IDA PMID:8164745
- RABEPK (Rab9 effector protein with kelch motifs): involved in, TAS PMID:9230071
- RNASEK (ribonuclease K): involved in, IMP PMID:26212330
- SCARB2 (scavenger receptor class B member 2): involved in, IBA; IEA; ISS PMID:29199275
- SCARF1 (scavenger receptor class F member 1): involved in, TAS PMID:9395444
- SDC1 (syndecan 1): involved in, IEA
- SNX9 (sorting nexin 9): involved in, IMP PMID:15703209
- SORL1 (sortilin related receptor 1): involved in, IDA PMID:11294867; TAS PMID:9157966
- STAB1 (stabilin 1): involved in, TAS PMID:12077138
- STAB2 (stabilin 2): involved in, TAS PMID:12077138; IEA
- SYNJ2 (synaptojanin 2): involved in, ISS
- TFR2 (transferrin receptor 2): involved in, IGI with UniProtKB:Q07891, HFE PMID:18353247
- TFRC (transferrin receptor): involved in, IDA (has input TF; part of transferrin transport) PMID:9465039
- TMEM108 (transmembrane protein 108): involved in, ISS; IEA
- VLDLR (very low density lipoprotein receptor): involved in, IDA PMID:10571240
- WASF1 (WASP family member 1): involved in, ISS; IEA

Genes annotated directly: involved in, IBA (7):
- AP1B1 (adaptor related protein complex 1 subunit beta 1)
- DAB2 (DAB adaptor protein 2)
- DNAJC13 (DnaJ heat shock protein family (Hsp40) member C13)
- LDLRAD3 (low density lipoprotein receptor class A domain containing 3)
- LY75 (lymphocyte antigen 75)
- MRC2 (mannose receptor C-type 2)
- RALBP1 (ralA binding protein 1)

Shown not to apply (2):
- ADRB3 (adrenoceptor beta 3): involved in, IDA PMID:15123695
- PIKFYVE (phosphoinositide kinase, FYVE-type zinc finger containing)

Complexes and other annotated entities (1):
- Integrin alphaM-beta2 complex: involved in, ISS (has input amyloid-beta complex; has input APP; occurs in microglial cell; part of amyloid-beta clearance; has input amyloid-beta complex)

Further genes annotated to more specific terms (96):
ACE2, ACKR3, ADM, AP2A1, AP2A2, AP2B1, AP2M1, AP2S1, AP3M1, ARHGEF37, ARR3, ARRB1, ARRB2, CALCA, CALCRL, CALY, CANX, CAV1, CAV2, CAV3, CD81, CD9, CEACAM1, CLEC4M, CLTA,
CLTB, CTSL, CXCL8, CXCR1, CXCR2, DLL1, DNAJC6, DPP4, DRD2, DRD3, ENTHD1, ENTREP1, EPN1, EPN2, EPN3, EPS15, FCER1G, FCER2, FCHO1, FCHO2, FCHSD2, FCMR, FNBP1L, GAS7, GHR,
GPR107, GRB2, GRIA1, GRK2, GRK3, GRK4, GTF2H2, HGS, HSPA8, IGHE, INPP5F, ITCH, ITGA4, ITGB1, ITSN1, ITSN2, LILRB1, LILRB4, LMBRD1, MAGI2, MYCBPAP, MYO6, NEDD4, NEDD4L, PIKFYVE,
PIP5K1C, RAB31, RAB5A, RALA, RALB, RAMP1, RAMP2, RAMP3, SAG, SCYL2, SGIP1, SIGLEC1, SLC9B2, SNAP91, SNCA, SNX1, STON1, STON2, SYK, SYNJ1, TPCN2
